Organism: Homo sapiens
Source: Enrichr library Virus-Host PPI P-HIPSTer 2020
Set type: human proteins that interact, or are predicted to interact, with a virus or viral protein
Resource: http://phipster.org/

Genes (22):
- NPM1 (nucleophosmin 1)
- VCAM1 (vascular cell adhesion molecule 1)
- SUMO2 (small ubiquitin like modifier 2)
- APP (amyloid beta precursor protein)
- CD8A (CD8 subunit alpha)
- ICAM1 (intercellular adhesion molecule 1)
- SRC (SRC proto-oncogene, non-receptor tyrosine kinase)
- LILRB1 (leukocyte immunoglobulin like receptor B1)
- GRB2 (growth factor receptor bound protein 2)
- ARHGEF4 (Rho guanine nucleotide exchange factor 4)
- FN1 (fibronectin 1)
- BRCA1 (BRCA1 DNA repair associated)
- FLNA (filamin A)
- CD55 (CD55 molecule (Cromer blood group))
- B2M (beta-2-microglobulin)
- STAT1 (signal transducer and activator of transcription 1)
- CSNK2A1 (casein kinase 2 alpha 1)
- STAT3 (signal transducer and activator of transcription 3)
- EP300 (EP300 lysine acetyltransferase)
- ATM (ATM serine/threonine kinase)
- BAG3 (BAG cochaperone 3)
- LILRB2 (leukocyte immunoglobulin like receptor B2)

Set: Cosavirus A VP3
